microRNA set: response to erythropoietin
Species: Homo sapiens
Database: miEAA, miRPathDB GO Biological process mature

microRNAs (2):
hsa-miR-125b-5p hsa-miR-503-5p
